VDR-20736230-LYMPHOBLASTOID-HUMAN
Homo sapiens, Harmonizome dataset ChEA Transcription Factor Binding Site Profiles

Study: PMID:20736230
Set type: transcription factor binding site profile
Association: gene-transcription factor binding site profile associations from low-throughput or high-throughput transcription factor functional studies
Measurement: association by data aggregation

Genes (210):
ABCD2, ACSL1, ACSL3, ACSL4, ADGRE5, ADHFE1, AIM2, ARHGEF2, ARID4B, BNIP3, BNIP3L, BTLA, C1GALT1C1, C9orf85, CAB39, CAMP, CAST, CCL22, CCL4, CCL4L1, CCL4L2, CD200, CD274, CD2AP, CD38,
CD47, CD69, CD79A, CD80, CD86, CDCA7L, CDK6, CDKL3, CFLAR, CGAS, CHD1, CHD7, CLIC6, CLMN, CR2, CRTAP, CTSS, CTSZ, CXCR4, CYP19A1, CYP24A1, DAAM1, DDIT4, DDX60L, DENND6B,
DHCR7, DORIP1, DTWD1, DUSP10, ECE1, EEA1, EFL1, ELOVL6, ENTPD7, EPSTI1, ETV5, FADS1, FADS2, FAR2, FBXW10B, FBXW7, FDFT1, FRS2, GAGE13, GALNT2, GCC2, GLB1, GLIPR2, GNA13, HIF1A,
HIPK2, HIVEP2, HMGCS1, IDH2, IFI44, IFI44L, IFI6, IFIH1, IFIT1, IFITM1, IKZF1, IL17RB, INSIG1, INSIG2, INTS6L, IPMK, IQSEC1, IRAK2, IRF8, ITM2C, JUNB, KAT2B, KCNN4, KDM1B, KDM3A,
KIN, KLF13, LACTB, LAMP3, LDLR, LGMN, LONRF1, LTA, LTC4S, LY75, MAML1, MAN1A1, MAP3K19, MAPKAPK2, MBNL2, MCL1, MED13, MKNK2, MRPS6, MSMO1, NAPSA, NBPF8, NCF1B, NCF1C, NCOA3,
NFKB2, NFKBIA, NKIRAS1, NLRC5, NMI, NOTCH2NLA, PAX5, PDCD4, PDE7A, PIK3C2B, PIK3CA, PIP5K1B, PLEKHA1, PLXNB2, PON2, PPM1A, PPP1R2, PRKRIP1, PRNP, PSAP, PTP4A1, PTPN2, PTPRC, RAC2, RAD51AP1,
RGS9, RIPK2, RIPOR1, RNASE6, ROCK1, RSAD2, SAT1, SCARB2, SCYL2, SERINC2, SERPINB1, SERPINB8, SFT2D1, SINHCAF, SLAMF1, SLC16A6, SLC25A20, SLC37A2, SLC44A2, SLC5A3, SNX30, SP100, SP110, SP140, SPATA13,
SQLE, SRGN, SRI, STS, SULF2, TENT5C, TESPA1, THEMIS2, TIFA, TLR10, TMEM156, TMEM243, TNFRSF17, TNFSF4, TRAF3IP3, TRIB1, TRIM38, TXNDC11, UBE2E1, UBXN2B, VASH2, VDR, VHL, VPS13A, VPS37B,
WHAMMP3, XRN1, ZC3H7A, ZHX2, ZNF267, ZNF292, ZNF564, ZNF583, ZNF589, ZNF700
